Organism: Drosophila melanogaster
Source: Alliance of Genome Resources disease annotations
Evidence codes: IEA electronic annotation

Associated genes (5):
- Hrb87F (Heterogeneous nuclear ribonucleoprotein at 87F): implicated via orthology, IEA based on HNRNPA1 (Hsa)
- Hrb98DE (Heterogeneous nuclear ribonucleoprotein at 98DE): implicated via orthology, IEA based on HNRNPA1 (Hsa)
- msi (musashi): implicated via orthology, IEA based on HRP1 (Sce)
- Rbp6 (RNA-binding protein 6): implicated via orthology, IEA based on HRP1 (Sce)
- sqd (squid): implicated via orthology, IEA based on HRP1 (Sce)

Disease: amyotrophic lateral sclerosis type 20
An amyotrophic lateral sclerosis with juvenile onset that has material basis in mutation in the HNRNPA1 gene on chromosome 12.
Identifier: DOID:0060211
Synonyms: ALS20; amyotrophic lateral sclerosis 20
Parent terms: is a amyotrophic lateral sclerosis
